Organism: Rattus norvegicus
Source: miEAA, GO Annotations indirect mature

microRNAs (1):
- rno-miR-1-3p

microRNA set: response to carbon monoxide (GO:0034465)
